GO term: GMP synthase (glutamine-hydrolyzing) activity
Species: Caenorhabditis elegans
Database: Gene Ontology annotations
Description: Catalysis of the reaction: ATP + XMP + L-glutamine + H2O = AMP + diphosphate + GMP + L-glutamate + 2H+.
Identifier: GO:0003922
Parent terms: is a carbon-nitrogen ligase activity, with glutamine as amido-N-donor
Child terms with annotated genes: GMP synthase activity (1)
Aspect: molecular function
Evidence codes: IEA electronic annotation

Genes annotated directly (1):
- gmps-1 (putative GMP synthase): enables, IEA
